Hodgkin Disease
Homo sapiens, Enrichr library PhenGenI Association 2021

Set type: genes mapped to variants associated with a trait
Resource: https://www.ncbi.nlm.nih.gov/gap/phegeni

Genes (51):
- EOMES (eomesodermin)
- NCK1 (NCK adaptor protein 1)
- MIR1207 (microRNA 1207)
- SERINC2 (serine incorporator 2)
- ELL2 (elongation factor for RNA polymerase II 2)
- EXOC2 (exocyst complex component 2)
- LINC01082 (long independently transcribed non-coding RNA 1082)
- PAPOLG (poly(A) polymerase gamma)
- NCAPH2 (non-SMC condensin II complex subunit H2)
- BMF (Bcl2 modifying factor)
- CMC1 (C-X9-C motif containing 1)
- TCF3 (transcription factor 3)
- HLA-DRB1 (major histocompatibility complex, class II, DR beta 1)
- LINC00378 (long independently transcribed non-coding RNA 378)
- GATA3-AS1 (GATA3 antisense RNA 1)
- IL13 (interleukin 13)
- CAST (calpastatin)
- MIR1208 (microRNA 1208)
- LOC100507377
- MIR6774 (microRNA 6774)
- HLA-DRB9 (major histocompatibility complex, class II, DR beta 9 (pseudogene))
- PRRT1 (proline rich transmembrane protein 1)
- BAK1 (BCL2 antagonist/killer 1)
- MICB (MHC class I polypeptide-related sequence B)
- FKBPL (FKBP prolyl isomerase like)
- HLA-DRB5 (major histocompatibility complex, class II, DR beta 5)
- CLSTN2 (calsyntenin 2)
- IRF4 (interferon regulatory factor 4)
- HLA-DQA1 (major histocompatibility complex, class II, DQ alpha 1)
- DTNB (dystrobrevin beta)
- IL4 (interleukin 4)
- MIR3662 (microRNA 3662)
- BTNL2 (butyrophilin like 2)
- ERAP1 (endoplasmic reticulum aminopeptidase 1)
- HLA-DRA (major histocompatibility complex, class II, DR alpha)
- LPP (LIM domain containing preferred translocation partner in lipoma)
- LOC400997
- HCG26 (HLA complex group 26)
- CIB3 (calcium and integrin binding family member 3)
- ULK4 (unc-51 like kinase 4)
- REL-DT (REL divergent transcript)
- SDHDP3 (succinate dehydrogenase complex subunit D pseudogene 3)
- TERC (telomerase RNA component)
- LINC00824 (long independently transcribed non-coding RNA 824)
- FABP3 (fatty acid binding protein 3)
- GATA3 (GATA binding protein 3)
- MYB (MYB proto-oncogene, transcription factor)
- PVT1 (Pvt1 oncogene)
- ACOXL (acyl-CoA oxidase like)
- GRAMD1B (GRAM domain containing 1B)
- SP140 (SP140 nuclear body protein)
